GLUD1 (Homo sapiens): relations recorded in curated interaction databases

GLUD1 interacts with AARS2 (BioGRID) [PMID 34079125]; ACAD9 (BioGRID) [PMID 32877691]; AIFM1 (IntAct/BioGRID) [PMID 29568061, 34079125]; AKAP1 (BioGRID) [PMID 34079125]; AMBRA1 (BioGRID) [PMID 30166453]; ARAF (BioGRID) [PMID 29777862]; ARF6 (BioGRID) [PMID 34079125]; ARHGAP39 (BioGRID) [PMID 32203420]; ARMC5 (BioGRID) [PMID 35687106]; ASGR2 (BioGRID) [PMID 21988832]; ATAD3A (IntAct) [PMID 22453275]; ATF1 (BioGRID) [PMID 25192599]; ATG13 (BioGRID) [PMID 35271311]; ATG4B (BioGRID) [PMID 35271311]; AUH (BioGRID) [PMID 32877691]; AURKAIP1 (IntAct/BioGRID) [PMID 29568061]; BAP1 (BioGRID) [PMID 35446349]; BCAR1 (IntAct) [PMID 28007913]; BET1 (IntAct/BioGRID) [PMID 29568061]; BIRC3 (BioGRID) [PMID 30948266]; BIRC8 (IntAct/BioGRID) [PMID 26186194, 28514442, 33961781]; C1QBP (BioGRID) [PMID 32877691]; C8orf82 (BioGRID) [PMID 32877691]; CAPRIN1 (BioGRID) [PMID 35271311]; CAPZB (BioGRID) [PMID 35271311].
GLUD1 interacts with CCDC90B (BioGRID) [PMID 32877691]; CD274 (BioGRID) [PMID 32941674]; CDK5 (IntAct/BioGRID) [PMID 23455922]; CEP128 (IntAct/BioGRID) [PMID 26638075]; CFTR (IntAct) [PMID 26618866, 36012204]; CIT (BioGRID) [PMID 31586073]; CLEC16A (BioGRID) [PMID 36538041]; CLPP (BioGRID) [PMID 31056398, 32628020]; COX4I1 (BioGRID) [PMID 34079125]; COX8A (BioGRID) [PMID 34079125]; CPSF6 (BioGRID) [PMID 24981860]; CPSF7 (BioGRID) [PMID 24981860]; CRBN (BioGRID) [PMID 26990986]; CRP (BioGRID) [PMID 21988832]; CS (BioGRID) [PMID 32877691, 34079125]; CTTN (BioGRID) [PMID 24981860]; CUL3 (IntAct/BioGRID) [PMID 21145461, 35563538]; CUL7 (BioGRID) [PMID 24711643]; DCP2 (BioGRID) [PMID 24778252]; DDR2 (IntAct/BioGRID) [PMID 35384245]; DDX42 (BioGRID) [PMID 24981860]; DNAJC2 (BioGRID) [PMID 35271311]; DRG1 (BioGRID) [PMID 35271311]; DUSP16 (IntAct/BioGRID) [PMID 28330616]; DYNLL1 (HPRD) [PMID 14760703].
GLUD1 interacts with E2F6 (IntAct/BioGRID) [PMID 27705803]; EFTUD2 (BioGRID) [PMID 28515276]; EIF2S3 (BioGRID) [PMID 35271311]; EIF5A (BioGRID) [PMID 24981860]; ELAVL1 (BioGRID) [PMID 19322201]; EMC9 (BioGRID) [PMID 35271311]; ENY2 (BioGRID) [PMID 35271311]; EPHA7 (BioGRID) [PMID 35831314]; EPHB6 (IntAct/BioGRID) [PMID 35384245]; ERBB2 (IntAct/BioGRID) [PMID 35384245]; EWSR1 (BioGRID) [PMID 35831314]; EXD2 (BioGRID) [PMID 32877691]; FASTKD3 (IntAct) [PMID 20869947]; FASTKD5 (BioGRID) [PMID 32877691]; FGFR4 (IntAct/BioGRID) [PMID 35384245]; FHIP2B (IntAct) [PMID 34882091]; FLOT1 (BioGRID) [PMID 34079125]; FLT4 (IntAct/BioGRID) [PMID 35384245]; FN1 (IntAct/BioGRID) [PMID 19738201]; FUS (BioGRID) [PMID 25192599]; G3BP1 (BioGRID) [PMID 35271311]; G3BP2 (BioGRID) [PMID 35271311]; GATD3 (BioGRID) [PMID 32877691]; GFM1 (BioGRID) [PMID 32877691]; GFM2 (BioGRID) [PMID 32877691].
GLUD1 interacts with GLUD2 (IntAct/BioGRID) [PMID 26186194, 28514442, 33961781]; GOPC (BioGRID) [PMID 19860857]; GOT2 (HPRD) [PMID 3997814]; GRK6 (IntAct/BioGRID) [PMID 32707033]; GRSF1 (BioGRID) [PMID 29395067]; GSK3A (BioGRID) [PMID 27684187]; GSPT1 (BioGRID) [PMID 35271311]; HDAC5 (BioGRID) [PMID 21081666]; HIF1A (BioGRID) [PMID 27320910]; HINT2 (BioGRID) [PMID 32877691]; HMGN5 (BioGRID) [PMID 35271311]; HOMER1 (BioGRID) [PMID 9069287]; HPX (BioGRID) [PMID 21988832]; HSCB (BioGRID) [PMID 33957083]; HSD17B10 (BioGRID) [PMID 22496890]; HSPA8 (BioGRID) [PMID 32687490]; HSPB1 (BioGRID) [PMID 30669930]; HSPD1 (IntAct/BioGRID) [PMID 29568061]; HYPK (BioGRID) [PMID 23272104]; IGF1R (IntAct/BioGRID) [PMID 35384245]; ILK (IntAct/BioGRID) [PMID 23455922, 32707033]; INSR (IntAct/BioGRID) [PMID 35384245]; IRAK1 (IntAct/BioGRID) [PMID 32707033]; ITFG1 (BioGRID) [PMID 25437307]; JUN (IntAct) [PMID 25609649].
GLUD1 interacts with KBTBD4 (BioGRID) [PMID 35379950]; KDM4C (IntAct/BioGRID) [PMID 24981860]; KIF14 (BioGRID) [PMID 31586073]; KLHL22 (IntAct/BioGRID) [PMID 28514442, 33961781]; KLHL29 (BioGRID) [PMID 24778252]; L3MBTL1 (IntAct/BioGRID) [PMID 27705803]; LRPAP1 (BioGRID) [PMID 24981860]; LRPPRC (BioGRID) [PMID 32877691]; LRRK2 (IntAct) [PMID 31046837]; LSM1 (BioGRID) [PMID 15231747]; MAP1B (BioGRID) [PMID 35777956]; MAP2K7 (IntAct/BioGRID) [PMID 32707033]; MAP3K1 (IntAct) [PMID 14743216]; MAP3K14 (IntAct) [PMID 14743216]; MAPT (IntAct) [PMID 35063084]; MCM2 (BioGRID) [PMID 25963833]; MCU (BioGRID) [PMID 32877691]; MCUB (BioGRID) [PMID 32877691]; MCUR1 (BioGRID) [PMID 32877691]; MDH2 (BioGRID) [PMID 32877691]; MED23 (BioGRID) [PMID 35831314]; MET (IntAct/BioGRID) [PMID 35384245]; METAP2 (BioGRID) [PMID 35271311]; METTL14 (BioGRID) [PMID 36597993]; METTL17 (BioGRID) [PMID 32877691].
GLUD1 interacts with MGST3 (IntAct) [PMID 29568061]; MOB2 (BioGRID) [PMID 37536630]; MRM1 (BioGRID) [PMID 29568061]; MRPL11 (BioGRID) [PMID 32877691]; MRPL58 (IntAct/BioGRID) [PMID 20186120]; MRRF (BioGRID) [PMID 32877691]; MTG2 (BioGRID) [PMID 32877691]; MTIF2 (BioGRID) [PMID 32877691]; MTIF3 (BioGRID) [PMID 32877691]; MTNAP1 (BioGRID) [PMID 32877691]; MTRES1 (BioGRID) [PMID 32877691]; MTRF1 (BioGRID) [PMID 32877691]; MTRF1L (BioGRID) [PMID 32877691]; NAA40 (BioGRID) [PMID 33916271]; NCAPH (BioGRID) [PMID 35271311]; NDN (BioGRID) [PMID 32529326]; NEURL4 (IntAct) [PMID 29426014]; NGEF (BioGRID) [PMID 32203420]; NHLRC2 (BioGRID) [PMID 30397336]; NKX2-1 (BioGRID) [PMID 28192407]; NNT (BioGRID) [PMID 31536960]; NR2C2 (BioGRID) [PMID 30463901]; NR4A1 (BioGRID) [PMID 21988832]; NRBP2 (IntAct/BioGRID) [PMID 32707033]; NRCAM (BioGRID) [PMID 35831314].
GLUD1 interacts with NSRP1 (BioGRID) [PMID 24981860]; NTRK1 (IntAct/BioGRID) [PMID 25921289, 35384245]; NTRK3 (IntAct/BioGRID) [PMID 35384245]; NUDT21 (BioGRID) [PMID 24981860]; NUP35 (BioGRID) [PMID 32344865]; OAT (BioGRID) [PMID 35831314]; OGT (BioGRID) [PMID 32994395]; ORM1 (BioGRID) [PMID 21988832]; OTC (BioGRID) [PMID 32877691]; PAK4 (IntAct) [PMID 29100370]; PARD6A (IntAct/BioGRID) [PMID 26496610]; PARP1 (BioGRID) [PMID 35271311]; PDHA1 (BioGRID) [PMID 34079125]; PDK1 (IntAct/BioGRID) [PMID 29568061]; PEX3 (BioGRID) [PMID 34079125]; PHB1 (BioGRID) [PMID 27025967]; PIP4K2A (BioGRID) [PMID 24981860]; PKN3 (IntAct/BioGRID) [PMID 32707033]; PLEKHA4 (BioGRID) [PMID 31091453]; PMPCA (BioGRID) [PMID 32877691]; PMPCB (BioGRID) [PMID 32877691]; POMK (IntAct/BioGRID) [PMID 32707033]; POU5F1 (BioGRID) [PMID 26687479]; PPEF1 (IntAct/BioGRID) [PMID 28330616]; PPIL4 (BioGRID) [PMID 24981860].
GLUD1 interacts with PPP1R10 (BioGRID) [PMID 24981860]; PRKCA (BioGRID) [PMID 15894802]; PRKN (BioGRID) [PMID 35256949, 35509820]; PRNP (BioGRID) [PMID 29791485]; PSKH2 (IntAct/BioGRID) [PMID 32707033]; PSMB10 (BioGRID) [PMID 35271311]; PSPC1 (BioGRID) [PMID 24981860]; PTPN22 (BioGRID) [PMID 27432908]; PTPN23 (IntAct/BioGRID) [PMID 28330616]; PTPRH (BioGRID) [PMID 28675297]; PTPRN2 (BioGRID) [PMID 28675297]; RAB4A (BioGRID) [PMID 37232246]; RAF1 (IntAct/BioGRID) [PMID 32707033]; RBM39 (BioGRID) [PMID 28302793]; RBM8A (BioGRID) [PMID 35271311]; RC3H2 (BioGRID) [PMID 30209976]; RHOA (BioGRID) [PMID 31871319]; RHOG (BioGRID) [PMID 31871319]; RHOQ (BioGRID) [PMID 31871319]; RIN3 (IntAct/BioGRID) [PMID 32552912]; RMND1 (BioGRID) [PMID 32877691]; RND3 (BioGRID) [PMID 31871319]; RNF13 (BioGRID) [PMID 34269483]; RNF213 (BioGRID) [PMID 34269483]; RNPEP (BioGRID) [PMID 35831314].
GLUD1 interacts with RPL19 (BioGRID) [PMID 35271311]; RPL4 (BioGRID) [PMID 35271311]; RPS6KA5 (IntAct/BioGRID) [PMID 32707033]; RPSA (BioGRID) [PMID 24981860]; RYBP (IntAct) [PMID 34316702]; SARS2 (BioGRID) [PMID 31536960]; SART1 (BioGRID) [PMID 24981860]; SDC3 (BioGRID) [PMID 28675297]; SEC62 (BioGRID) [PMID 21988832, 32788342]; SFXN1 (BioGRID) [PMID 34079125]; SH3GL3 (IntAct/BioGRID) [PMID 31980649]; SIRT3 (BioGRID) [PMID 31108370]; SIRT4 (IntAct) [PMID 25525879]; SLC16A11 (IntAct) [PMID 28666119]; SP1 (IntAct/BioGRID) [PMID 35140242]; SP7 (IntAct/BioGRID) [PMID 35140242]; SRP68 (BioGRID) [PMID 35271311]; SSBP1 (BioGRID) [PMID 32877691]; STAT3 (IntAct/BioGRID) [PMID 35140242]; STAT5A (IntAct/BioGRID) [PMID 21988832]; STK32C (IntAct/BioGRID) [PMID 32707033]; STK33 (IntAct/BioGRID) [PMID 32707033]; TACO1 (BioGRID) [PMID 32877691]; TBRG4 (BioGRID) [PMID 32877691]; TESK1 (IntAct/BioGRID) [PMID 32707033].
GLUD1 interacts with TFAM (BioGRID) [PMID 32877691]; TFDP1 (IntAct/BioGRID) [PMID 27705803]; THUMPD1 (BioGRID) [PMID 35831314]; TIAM1 (IntAct) [PMID 35914814]; TMEM70 (BioGRID) [PMID 32877691]; TMPO (BioGRID) [PMID 28902428]; TNIP2 (BioGRID) [PMID 27609421]; TOP2A (BioGRID) [PMID 35271311]; TRAF6 (IntAct) [PMID 17353931]; TRAP1 (BioGRID) [PMID 34079125]; TRIM67 (BioGRID) [PMID 36215168]; TRMT61B (IntAct/BioGRID) [PMID 29568061]; TRUB2 (BioGRID) [PMID 32877691]; TSFM (BioGRID) [PMID 32877691]; TUFM (BioGRID) [PMID 32877691]; TXNRD2 (BioGRID) [PMID 31536960]; U2AF2 (BioGRID) [PMID 26641092]; UNK (BioGRID) [PMID 25737280]; VCP (BioGRID) [PMID 29540532]; VTN (BioGRID) [PMID 21988832]; ZNF746 (BioGRID) [PMID 25315684]; ZRANB1 (BioGRID) [PMID 35944360].